Natural killer T (NKT) cells, Heart
Homo sapiens, singleCellBase

Papers: Cell atlas of the foetal Human heart and implications for autoimmune-mediated congenital heart block
Tissue: Heart

Markers, PMID 31589297 (5):
- GNLY (granulysin)
- NKG7 (natural killer cell granule protein 7)
- GZMA (granzyme A)
- CCL5 (C-C motif chemokine ligand 5)
- GZMB (granzyme B)
